NEBULARINE
Homo sapiens, Probes & Drugs

Targets (7):
- ADA (adenosine deaminase): inhibitor; biochemical pActivity 5.16
- BLM (BLM RecQ like helicase): biochemical pActivity 8.96
- CDA (cytidine deaminase): biochemical pActivity 5.0
- HBB (hemoglobin subunit beta): biochemical pActivity 5.9
- LMNA (lamin A/C): biochemical pActivity 5.15
- RORC (RAR related orphan receptor C): biochemical pActivity 5.32
- TP53 (tumor protein p53): biochemical pActivity 4.85
